Organism: Homo sapiens
Source: ChEA3, Enrichr query co-occurrence library
Content: the 300 genes that most often appear with the factor in gene lists submitted for enrichment analysis

Co-occurring genes (299):
BHLHE40, EGR1, FOS, DUSP12, JUN, SGK1, CDKN1A, DDIT4, TXNIP, CEBPB, ATF3, KLF4, NFKBIA, JUNB, KLF6, ZFP36, BTG1, HOOK2, NCOA3, DUSP6, CEBPD, NDRG1, TSC22D3, IRS2, FOSL2,
NFIL3, IER3, MYC, RGS2, GADD45B, ID2, VEGFA, SOCS3, IRF1, BTG2, ABCA1, SLC38A1, ZFP36L1, KLF9, DLEC1, THBS1, CITED2, ARID5B, PTGS2, TNFAIP3, NFKBIZ, PXDN, CXCR4, PFKFB3, ADM,
CD44, LRIG1, TRIB1, NAMPT, AURKB, NR4A2, BCL3, GADD45A, STAT3, DDR2, CCN2, MAFB, RHOB, HMOX1, NR4A1, ITM2C, ID3, LONP1, AHNAK, CXCL10, CCND1, GBP2, ERRFI1, MT2A, PRNP,
MCL1, PHLDA1, CTDSP2, FKBP5, SLC2A3, STAT1, EGR2, PIK3R1, SERPINE1, ICAM1, ETS2, ANXA1, MAFF, ACSL1, EPAS1, TGFBI, SERPINB8, GDF15, PGAP3, DUSP5, FOXO1, TINAGL1, PDK4, LGALS3, RUNX1,
EMP1, HSPB1, FN1, IFITM3, VIM, SMAD3, SDC4, IFIT3, TOB1, GSN, NRP1, CD74, GATD3, PTP4A3, PLPP3, IGFBP3, TRAF3, FOSB, PLAUR, ARRDC3, GADD45G, CLU, BASP1, IFIT2, PRKCSH,
ETS1, ID1, CSRNP1, ZBTB16, KLF10, CXXC1, ATP1B1, PRDM1, LGALS1, SLC38A2, SMIM29, CCN1, PNRC1, ANXA2, FOXO3, MAP3K8, GLUL, NR4A3, ANGPTL4, HIF1A, CD55, KLF2, TGFBR2, TIMP3, SOX4,
C3, GABARAPL1, SMAD7, NEDD9, B2M, ZFP36L2, SLC2A1, KLHL24, TGM2, VCAN, HERPUD1, IGFBP5, ISG20, S100A6, TSC22D1, MXI1, NIBAN1, CYP1B1, PLK2, DHRS3, CD9, BIRC3, DPYSL2, IL1B, CCNG2,
MXD1, TFRC, CCL2, DUSP4, S100A10, XBP1P1, IRF7, NR3C1, AHR, TIMP1, LITAF, SOD2, MRTFA, PMAIP1, PPP1R15A, SOX9, IFIT1, IL1R1, SORL1, MAF, PLPPR3, TGIF1, G0S2, FBXO32, CXCL2,
TNFSF10, MEF2C, PDPK1, GEM, FTH1, NFE2L2, IFITM1, IRF9, ADAMTS1, ALCAM, JUND, JAG1, TIPARP, INSIG1, GRN, RAB31, HOOK1, CNTN1, CCND2, HECA, KLF5, SOCS2, NUPR1, CD83, CTSS,
PKN1, EGFR, PLIN2, GLRX, IL6ST, TIMP2, IER5, LDLR, RORA, CPEB4, BCL2, PDE4B, CEBPA, SLC7A5, TNFAIP2, S100A8, DDIT3, NABP1, TENT5A, MKNK2, SERPINE2, ACTB, TGFBR3, EGR3, HBEGF,
TNS3, MYOF, SATB1, MARCKS, ST3GAL1, NOTCH1, TENT5C, IFITM2, SLC7A11, HHAT, TCF7L2, ZEB2, CD36, ENC1, LPP, HIVEP2, ELL2, PPARG, CTSB, COL1A1, ADRB2, SLC25A21, ATXN1, POLR1G, PDCD4,
MTCH1, RGCC, S1PR1, IRF8, SELENOP, IRS1, APOE, SPARC, HBP1, CSTB, IER2, DUSP10, IRF2BP2, TNFRSF1A, GJA1, BAG3, APP, COLEC11, LPIN1, GNPDA1, H1-2, ACTN1, EFNA1, SPRY2

Transcription factor: BCL6 (BCL6 transcription repressor)
